Organism: Caenorhabditis elegans
Source: WormEnrichr library GO Biological Process GeneRIF
Set type: genes linked to the term through PubMed papers that mention both

Genes (20):
sma-6, pmk-3, dsh-2, fpn-1.1, unc-8, pinn-1, lgl-1, sydn-1, pros-1, unc-18, tom-1, unc-13, let-99, dapk-1, skn-1, dre-1, sma-10, blmp-1, mig-5, daf-16

Gene list: positive regulation of catabolic process (GO:0009896)
